# Heimler syndrome 2

Organism: Caenorhabditis elegans
Source: Alliance of Genome Resources disease annotations
Evidence codes: IEA electronic annotation

A peroxisomal biogenesis disorder that is characterized by sensorineural hearing loss, generalised enamel hypoplasia of the permanent dentition with normal primary dentition, and nail defects and has material basis in compound heterozygous mutation in the PEX6 gene on chromosome 6p21.

Associated genes (1):
- prx-6 (Peroxisomal ATPase PEX1): implicated via orthology, IEA based on PEX6 (Hsa)

Identifier: DOID:0080624
Synonyms: HMLR2; PBD4C; peroxisomal biogenesis disorder 4C; peroxisome biogenesis disorder 4C
Parent terms: is a autosomal recessive disease; is a peroxisomal biogenesis disorder
